# regulation of lipoprotein metabolic process

Organism: Mus musculus
Source: Gene Ontology annotations
Aspect: biological process
Evidence codes: IBA biological aspect of ancestor; IEA electronic annotation; IMP mutant phenotype; ISO sequence orthology

Any process that modulates the frequency, rate or extent of the chemical reactions and pathways involving lipoproteins, any conjugated, water-soluble protein in which the nonprotein group consists of a lipid or lipids.

Genes annotated directly (3):
- Angptl8 (angiopoietin-like 8): acts upstream of or within, ISO | involved in, IMP PMID:24043787; IBA
- Dgat2 (diacylglycerol O-acyltransferase 2): involved in, ISO; IEA
- Lipg (lipase G, endothelial type): acts upstream of or within, IMP (regulates lipoprotein metabolic process) PMID:17681148

Further genes annotated to more specific terms (15):
- Pik3c3 (phosphatidylinositol 3-kinase catalytic subunit type 3)
- Apod (apolipoprotein D)
- Pemt (phosphatidylethanolamine N-methyltransferase)
- Ulk1 (unc-51 like kinase 1)
- Itgb3 (integrin beta 3)
- Atg101 (autophagy related 101)
- Hhatl (hedgehog acyltransferase-like)
- Rab3gap1 (RAB3 GTPase activating protein subunit 1)
- Svip (small VCP/p97-interacting protein)
- Lep (leptin)
- Atg13 (autophagy related 13)
- Itgav (integrin alpha V)
- Rb1cc1 (RB1-inducible coiled-coil 1)
- Rab3gap2 (RAB3 GTPase activating protein subunit 2)
- Rabl3 (RAB, member RAS oncogene family-like 3)

Identifier: GO:0050746
Synonyms: regulation of lipoprotein metabolism
Parent terms: is a regulation of protein metabolic process
Regulates: regulates lipoprotein metabolic process
Child terms with annotated genes: regulation of lipoprotein oxidation (2); positive regulation of lipoprotein metabolic process (5); negative regulation of lipoprotein metabolic process (4); regulation of protein lipidation (10)
